GO term: GPI-anchor transamidase activity
Species: Schizosaccharomyces pombe
Database: Gene Ontology annotations
Description: Catalysis of the formation of the linkage between a protein and a glycosylphosphatidylinositol anchor. The reaction probably occurs by subjecting a peptide bond to nucleophilic attack by the amino group of ethanolamine-GPI, transferring the protein from a signal peptide to the GPI anchor.
Identifier: GO:0003923
Parent terms: is a cysteine-type endopeptidase activity; is a transferase activity, transferring nitrogenous groups
Aspect: molecular function
Evidence codes: IBA biological aspect of ancestor; IEA electronic annotation; NAS non-traceable author statement; TAS traceable author statement

Genes annotated directly (2):
- gaa1 (GPI-anchor transamidase complex subunit Gaa1): contributes to, TAS PMID:26563290
- gpi8 (GPI-anchor transamidase): enables, IEA; IBA

Complexes and other annotated entities (1):
- GPI-anchor transamidase complex: enables, NAS PMID:15003443
